LINC00567
Homo sapiens, Enrichr library lncHUB lncRNA Co-Expression

Set type: genes whose expression correlates most with the named gene across public RNA-seq samples
Resource: https://amp.pharm.mssm.edu/lnchub/

Genes (100):
- ABCB6 (ATP binding cassette subfamily B member 6 (LAN blood group))
- AKR1C3 (aldo-keto reductase family 1 member C3)
- ALPK3 (alpha kinase 3)
- ASB1 (ankyrin repeat and SOCS box containing 1)
- ASCL1 (achaete-scute family bHLH transcription factor 1)
- ATG9A (autophagy related 9A)
- ATP11A (ATPase phospholipid transporting 11A)
- ATP12A (ATPase H+/K+ transporting non-gastric alpha2 subunit)
- B3GNT7 (UDP-GlcNAc:betaGal beta-1,3-N-acetylglucosaminyltransferase 7)
- BCOR (BCL6 corepressor)
- BPIFA1 (BPI fold containing family A member 1)
- C1QL2 (complement C1q like 2)
- C2CD4D (C2 calcium dependent domain containing 4D)
- CABYR (calcium binding tyrosine phosphorylation regulated)
- CALCA (calcitonin related polypeptide alpha)
- CATSPERB (catsper channel auxiliary subunit beta)
- CATSPERT (catsper channel auxiliary subunit tau)
- CCDC169-SOHLH2 (CCDC169-SOHLH2 readthrough)
- CCL20 (C-C motif chemokine ligand 20)
- CIT (citron rho-interacting serine/threonine kinase)
- CLIC6 (CLIC family member 6)
- CNGA3 (cyclic nucleotide gated channel subunit alpha 3)
- COL25A1 (collagen type XXV alpha 1 chain)
- CP (ceruloplasmin)
- CPD (carboxypeptidase D)
- CRLF1 (cytokine receptor like factor 1)
- CT45A2 (cancer/testis antigen family 45 member A2)
- CT45A3 (cancer/testis antigen family 45 member A3)
- CT45A8 (cancer/testis antigen family 45 member A8)
- CT45A9 (cancer/testis antigen family 45 member A9)
- CTAG1A (cancer/testis antigen 1A)
- CTAG1B (cancer/testis antigen 1B)
- CXCL17 (C-X-C motif chemokine ligand 17)
- CYBC1 (cytochrome b-245 chaperone 1)
- DNAJC10 (DnaJ heat shock protein family (Hsp40) member C10)
- ERO1A (endoplasmic reticulum oxidoreductase 1 alpha)
- GNRH2 (gonadotropin releasing hormone 2)
- GOLGA7B (golgin A7 family member B)
- GORASP2 (golgi reassembly stacking protein 2)
- GPR180 (G protein-coupled receptor 180)
- GULP1 (GULP PTB domain containing engulfment adaptor 1)
- HDAC4 (histone deacetylase 4)
- HMGB3 (high mobility group box 3)
- HOXD12 (homeobox D12)
- IL17C (interleukin 17C)
- ING1 (inhibitor of growth family member 1)
- KIAA0319 (KIAA0319)
- KLK12 (kallikrein related peptidase 12)
- KPNA7 (karyopherin subunit alpha 7)
- KREMEN1 (kringle containing transmembrane protein 1)
- KSR1 (kinase suppressor of ras 1)
- LGSN (lengsin, lens protein with glutamine synthetase domain)
- LPCAT1 (lysophosphatidylcholine acyltransferase 1)
- LZTS3 (leucine zipper tumor suppressor family member 3)
- MAGEA8 (MAGE family member A8)
- MTMR7 (myotubularin related protein 7)
- NDUFA10 (NADH:ubiquinone oxidoreductase subunit A10)
- NKX1-2 (NK1 homeobox 2)
- NKX3-2 (NK3 homeobox 2)
- OAT (ornithine aminotransferase)
- P2RY6 (pyrimidinergic receptor P2Y6)
- PADI6 (peptidyl arginine deiminase 6)
- PASD1 (PAS domain containing repressor 1)
- PAX7 (paired box 7)
- PLAAT5 (phospholipase A and acyltransferase 5)
- PPP4R3A (protein phosphatase 4 regulatory subunit 3A)
- PSMD14 (proteasome 26S subunit, non-ATPase 14)
- PTP4A1 (protein tyrosine phosphatase 4A1)
- RBM46 (RNA binding motif protein 46)
- RDH10 (retinol dehydrogenase 10)
- RIMKLA (ribosomal modification protein rimK like family member A)
- SAGE1 (sarcoma antigen 1)
- SANBR (SANT and BTB domain regulator of CSR)
- SDK1 (sidekick cell adhesion molecule 1)
- SHOX2 (SHOX homeobox 2)
- SIPA1L1 (signal induced proliferation associated 1 like 1)
- SIX1 (SIX homeobox 1)
- SLC16A14 (solute carrier family 16 member 14)
- SLC22A23 (solute carrier family 22 member 23)
- SLC39A1 (solute carrier family 39 member 1)
- SMKR1 (small lysine rich protein 1)
- SNX6 (sorting nexin 6)
- SOHLH2 (spermatogenesis and oogenesis specific basic helix-loop-helix 2)
- SPTSSA (serine palmitoyltransferase small subunit A)
- SRP54 (signal recognition particle 54)
- SYTL3 (synaptotagmin like 3)
- TAC4 (tachykinin precursor 4)
- TC2N (tandem C2 domains, nuclear)
- TFAP2D (transcription factor AP-2 delta)
- TTC9 (tetratricopeptide repeat domain 9)
- TXNRD1 (thioredoxin reductase 1)
- UMODL1 (uromodulin like 1)
- USP29 (ubiquitin specific peptidase 29)
- VAMP5 (vesicle associated membrane protein 5)
- WDR45B (WD repeat domain 45B)
- WSB1 (WD repeat and SOCS box containing 1)
- ZC3H15 (zinc finger CCCH-type containing 15)
- ZDHHC16 (zDHHC palmitoyltransferase 16)
- ZDHHC9 (zDHHC palmitoyltransferase 9)
- ZNF710 (zinc finger protein 710)
